abnormal vitamin absorption
Mus musculus, Mouse Genome Informatics, Mammalian Phenotype annotations of single-gene genotypes

any anomaly in the ability to take in any of a group of organic substances, present in food, that are essential to normal metabolism

Identifier: MP:0001671
Parent terms: is a abnormal intestinal absorption; is a abnormal vitamin homeostasis

Genes whose perturbation gives this phenotype (5):
- Slc19a3 (solute carrier family 19, member 3): Slc19a3<tm1Said>/Slc19a3<tm1Said> PMID:19879271
- Pitpna (phosphatidylinositol transfer protein, alpha): Pitpna<tm1Vab>/Pitpna<tm1Vab> PMID:12788952
- Slc44a4 (solute carrier family 44, member 4): Slc44a4<tm1.2Said>/Slc44a4<tm1.2Said> PMID:38713615
- Rbp2 (retinol binding protein 2, cellular): Rbp2<tm1Eli>/Rbp2<tm1Eli> PMID:12138113
- Slc23a1 (solute carrier family 23 (nucleobase transporters), member 1): Slc23a1<tm1Mlev>/Slc23a1<+> PMID:20200446; Slc23a1<tm1Mlev>/Slc23a1<tm1Mlev> PMID:20200446
